# sulfaphenazole

Organism: Homo sapiens
Source: DSigDB
Evidence: text mining of abstracts

Genes named with it (4):
- CYP2B6 (cytochrome P450 family 2 subfamily B member 6): PMID 23712309, 22324396, 20642444, 22963393, 23190297, 21062303
- CYP2C8 (cytochrome P450 family 2 subfamily C member 8): PMID 21757329, 22423626, 22423626, 21532165, 21532165, 24329780
- HLP (hyperkeratosis lenticularis perstans): PMID 24174816, 21139236, 22963393, 19883715, 24805061, 21289076
- CYGB (cytoglobin): PMID 21532165, 23504614, 23712309, 22785021, 22674719, 21244437
